Gene list: aplastic anemia, acquired
Species: Homo sapiens
Database: Harmonizome dataset GAD Gene-Disease Associations
Description: disease cluster belonging to disease group hematological (Genetic Association Database)
Set type: disease
Association: gene-disease associations curated from genetic association studies
Measurement: genetic association by data aggregation from genome-wide association and other genetic association studies

Genes (12):
- CYP2E1 (cytochrome P450 family 2 subfamily E member 1)
- CYP3A4 (cytochrome P450 family 3 subfamily A member 4)
- DKC1 (dyskerin pseudouridine synthase 1)
- EPHX1 (epoxide hydrolase 1)
- GSTM1 (glutathione S-transferase mu 1)
- GSTP1 (glutathione S-transferase pi 1)
- GSTT1 (glutathione S-transferase theta 1)
- IFNG (interferon gamma)
- NHP2 (NHP2 ribonucleoprotein)
- NOP10 (NOP10 ribonucleoprotein)
- NQO1 (NAD(P)H quinone dehydrogenase 1)
- TERT (telomerase reverse transcriptase)
